Organism: Homo sapiens
Source: Harmonizome dataset Pathway Commons Protein-Protein Interactions
Set type: interacting protein
Association: protein-protein associations from low-throughput or high-throughput protein-protein interaction data
Measurement: association by data aggregation

Genes (1132):
A2M AARS1 ABCE1 ABLIM1 ABO ABR ACACA ACADVL ACAT1 ACBD5 ACO2 ACP1 ACSL3 ACSL4 ACSL5 ACSM3 ACSS2 ACTA1 ACTA2 ACTB ACTBL2 ACTC1 ACTG1 ACTG2 ACTN1
ACTN4 ACTR1A ACTR2 ACTR3 ADAM22 ADAMTSL4 ADAP1 ADD1 ADD3 AFDN AFG3L2 AGPS AGR2 AHNAK AIMP1 AIMP2 AIP AK2 AKAP13 AKR7A2 AKT1 ALDH18A1 ALDH1B1 ALDOA ALYREF
ANKHD1 ANKRD17 ANP32B ANPEP ANXA1 ANXA11 ANXA2 ANXA4 ANXA6 ANXA7 AP1B1 AP2A1 AP2A2 AP2B1 AP2M1 AP2S1 AP3D1 AP3S1 APEX1 APOE APOL2 APRT ARAP1 ARAP2 ARAP3
ARCN1 ARF1 ARF3 ARF4 ARF5 ARF6 ARFGEF2 ARFIP2 ARHGAP1 ARHGAP11A ARHGAP11B ARHGAP12 ARHGAP15 ARHGAP17 ARHGAP18 ARHGAP19 ARHGAP20 ARHGAP22 ARHGAP23 ARHGAP24 ARHGAP25 ARHGAP26 ARHGAP28 ARHGAP29 ARHGAP30
ARHGAP31 ARHGAP33 ARHGAP35 ARHGAP36 ARHGAP39 ARHGAP4 ARHGAP40 ARHGAP44 ARHGAP45 ARHGAP5 ARHGAP6 ARHGAP8 ARHGAP9 ARHGDIA ARHGDIB ARHGEF1 ARHGEF10L ARHGEF11 ARHGEF12 ARHGEF16 ARHGEF17 ARHGEF18 ARHGEF2 ARHGEF3 ARHGEF4
ARHGEF6 ARHGEF7 ARHGEF9 ARL1 ARL2 ARPC1A ARPC1B ARPC2 ARPC3 ARPC4 ARPC5 ARRB1 ASAH1 ATAD3A ATP1A1 ATP1B3 ATP5F1A ATP5F1B ATP5F1C ATP5ME ATP6V1A ATP6V1B2 ATP6V1C1 ATP6V1E1 ATP6V1H
ATXN2L AXIN1 B3GAT3 BABAM2 BAG6 BCAR1 BCR BLNK BLVRB BOLA2 BPNT1 BUB3 BYSL BZW1 BZW2 C11ORF48 C11orf58 CACYBP CAD CAMK2G CAND1 CAPG CAPN1 CAPNS1 CAPRIN1
CAPZA1 CAPZA2 CAPZB CASP10 CASP3 CBL CBS CBX3 CCAR1 CCDC22 CCT2 CCT3 CCT4 CCT5 CCT6A CCT7 CCT8 CD2AP CD44 CD46 CD63 CD81 CD9 CDC42 CDC42BPB
CDCP1 CDH1 CDK1 CES2 CFL1 CHCHD3 CHD4 CHGB CHMP2A CHMP4B CHN1 CHN2 CIRBP CLDN3 CLIC1 CLINT1 CLTA CLTC CLTCL1 CNBP CNN2 CNOT1 CNOT9 COASY COBLL1
COG1 COG4 COG6 COMMD5 COPA COPB1 COPB2 COPG1 COPG2 COPS2 COPS3 COPS4 COPS5 COPS6 COPS7A COPS7B COPS8 COPZ1 CORO1C CPNE1 CPSF7 CPT1A CRK CRKL CSE1L
CSK CSNK1A1 CSNK2B CST4 CSTA CTNNA1 CTNNB1 CTNND1 CTSD CTSH CUL1 CUL2 CUL3 CUL4A CYBB CYCS CYFIP1 CYTH1 CYTH2 CYTH3 DARS1 DAZAP1 DBN1 DCC DCTN2
DDOST DDX1 DDX17 DDX18 DDX21 DDX39B DDX3X DDX42 DDX5 DDX6 DECR1 DEF6 DEPDC1B DEPDC7 DHX15 DHX16 DHX30 DIAPH1 DLC1 DLG4 DNAAF5 DNAJA1 DNAJC7 DNM1L DNM2
DNMT1 DOCK1 DOCK2 DOCK5 DRG1 DSTN DTYMK DUSP23 DYNC1H1 DYNC1I2 DYNC1LI1 DYNC1LI2 EBNA1BP2 ECPAS ECT2 EDC4 EEF1B2 EEF1D EEF2 EFHD2 EFTUD2 EHD1 EHD4 EIF2S1 EIF3A
EIF3C EIF3D EIF3E EIF3I EIF3K EIF3L EIF3M EIF4A3 EIF4E EIF4G1 EIF4G2 EIF4H ELAVL1 ELMO1 ELMO2 EMD EML4 ENO1 EPB41 EPB41L1 EPB41L2 EPCAM EPN1 EPRS1 EPS15
EPS15L1 ERAP1 ERLIN1 ESD ESYT1 ETF1 ETHE1 EXOC4 EZR FAM13A FAM13B FANCD2 FANCI FAR2 FARSB FASN FBL FBXO6 FCHO2 FCSK FDFT1 FEN1 FERMT3 FGD1 FGD2
FGD3 FGD4 FIG4 FKBP4 FLNA FLNB FLNC FLOT1 FNTA FNTB FSCN1 FUBP1 FUBP3 FUS G3BP1 G6PD GALK1 GANAB GAPDH GART GBE1 GCN1 GDI1 GET3 GET4
GLMN GLRX3 GMIP GMPS GNA13 GNAI3 GNB1L GNE GNPAT GOLGA7 GP1BB GPA33 GPN1 GRB2 GRIK1 GRIK2 GRIK3 GRIK4 GRIK5 GRIN1 GRIN2A GRIN2B GRIN2C GRIN2D GRIN3A
GSK3B GSTK1 GSTP1 GTF2B H1-10 H1-4 H2BC13 H3-4 H4C6 HADHA HADHB HAP1 HBA2 HBE1 HBG1 HBG2 HBZ HDAC10 HEATR1 HIP1 HIP1R HK2 HLA-A HLA-B HLA-H
HMGA1 HMGB1 HMGB2 HNRNPA0 HNRNPA1 HNRNPA2B1 HNRNPA3 HNRNPAB HNRNPC HNRNPD HNRNPDL HNRNPH1 HNRNPH3 HNRNPK HNRNPL HNRNPM HNRNPR HNRNPU HP1BP3 HRAS HSD17B10 HSD17B4 HSDL2 HSP90AA1 HSP90AB1
HSPA1B HSPA5 HSPA8 HSPA9 HSPB1 HSPD1 HSPE1 HTT HUWE1 IARS1 ICMT IFIT5 IFRD1 IGF2BP1 IGF2BP2 IGF2R IGHG1 ILF2 ILF3 IMMT INPP5B INPPL1 IPO4 IPO5 IPO7
IQGAP1 IQGAP2 IQGAP3 IST1 ITGA2 ITGA3 ITGA4 ITGA5 ITGA6 ITGAV ITGB1 ITGB4 ITGB5 ITSN1 ITSN2 IWS1 KALRN KHDRBS1 KHSRP KIDINS220 KIF2C KIF5A KIF5B KLC1 KLC4
KNTC1 KPNA2 KPNB1 KRAS KRT16 KRT19 KRT2 KRT6A KRT8 KRT9 LAMP1 LAP3 LARP1 LARS1 LASP1 LBR LDHA LDHB LGALS1 LGALS3 LGALS4 LIMS1 LLGL2 LMNA LMNB1
LONP1 LPCAT2 LRPPRC LRRC57 LRRC59 LRRFIP1 LSM3 LTN1 LYPLA1 LYPLA2 MACF1 MACROD1 MACROH2A1 MAGED2 MAP3K1 MAP3K2 MAP3K3 MAP3K4 MAP3K5 MAP3K6 MAP4 MAP7 MAPK1 MAPK10 MAPK3
MAPK8 MAPK9 MAPRE1 MARCKS MARCKSL1 MARS1 MATR3 MAX MBNL1 MCAM MCF2 MCF2L MCM2 MCM4 MCM5 MCM7 MDN1 MEMO1 MIF MINPP1 MOGS MRAS MROH1 MRPL19 MRPL43
MRPS23 MRTO4 MSN MTHFD1 MTREX MUC13 MVB12A MX1 MYBBP1A MYC MYH11 MYH14 MYH9 MYL12A MYL12B MYL6 MYL6B MYO18A MYO1A MYO1B MYO1C MYO1D MYO1E MYO1F MYO6
MYO9B NAA15 NAA38 NACA NADSYN1 NAP1L1 NAP1L4 NAPA NCAPG NCF2 NCKAP1 NDUFA2 NDUFS1 NDUFS3 NEDD4 NET1 NGEF NIPSNAP1 NIPSNAP2 NONO NOP56 NOS2 NOXA1 NPM1 NQO1
NRAS NSDHL NSF NSUN2 NTN1 NTN3 NTN4 NTNG1 NTNG2 NTPCR NUCLEOLIN NUDC NUDT21 NUDT4 NUP155 NUP188 NUP210 NUP214 NUP93 OBSCN OCRL OLA1 OPHN1 OSBP OXSR1
P4HA1 PABPC1 PABPC4 PAFAH1B3 PAICS PAK1 PAK2 PAK3 PAK4 PAK5 PAK6 PARP1 PCBP1 PCBP2 PCM1 PCMT1 PCNA PDCD10 PDCD6 PDCD6IP PDHA1 PDIA3 PDS5A PDXK PDZD8
PES1 PFDN2 PFKFB2 PFKL PFKM PFKP PFN1 PGAM1 PGAM5 PHACTR4 PHB1 PHB2 PHF5A PHGDH PHLDB1 PI4KA PICALM PIGS PIK3R2 PIN1 PIP PIP4K2C PITPNB PKM PKN2
PLA2G4A PLAA PLCB3 PLCD3 PLD2 PLEC PLEK2 PLEKHG2 PLEKHG5 PLIN3 PLLP PLS1 PLXNB2 PMVK PNP POTEE PPA1 PPIA PPIB PPID PPIH PPIL1 PPL PPP1CA PPP1CB
PPP1CC PPP2R1A PPP2R2A PPP5C PPT1 PRDX1 PRDX2 PRDX6 PRKCA PRKDC PRMT1 PRMT5 PRPF3 PRPF8 PRPS2 PRRC1 PRRC2C PSMA1 PSMA4 PSMA7 PSMB1 PSMB2 PSMC5 PSMC6 PSMD11
PSMD12 PSMD13 PSMD2 PSMD3 PSMD9 PSME3 PTBP1 PTER PTGES2 PTGES3 PTGFRN PTPN11 PTPN23 PTPN9 PTTG1IP PUM1 PYCR1 PYGB QARS QKI RAB10 RAB11A RAB11B RAB12 RAB14
RAB15 RAB1A RAB21 RAB35 RAB5A RAB5B RAB5C RAB6A RAB7A RAB8A RABL6 RAC1 RACGAP1 RACK1 RALA RALB RALBP1 RAN RANBP1 RANGAP1 RAP1B RAP2B RARS1 RASGRF2 RAVER1
RBM14 RBM3 RBM4 RBMX RCC1 RCC2 RDX REPS1 RFC4 RHEB RHOA RHOB RHOC RHOG RIGI ROBO1 RPA1 RPL10 RPL10A RPL11 RPL12 RPL13 RPL13A RPL15 RPL17
RPL18 RPL18A RPL19 RPL21 RPL22 RPL23 RPL23A RPL26 RPL3 RPL30 RPL31 RPL32 RPL35 RPL38 RPL4 RPL5 RPL6 RPL7 RPL7A RPLP0 RPN1 RPN2 RPRD1B RPS11 RPS13
RPS14 RPS15A RPS18 RPS19 RPS2 RPS20 RPS21 RPS23 RPS24 RPS26 RPS27 RPS28 RPS3 RPS3A RPS4X RPS5 RPS6 RPS7 RPS9 RPSA RRAS RRAS2 RSL1D1 RSU1 RTKN
RUVBL2 S100A7 S100A8 S100A9 SAMHD1 SAR1A SAR1B SARNP SARS1 SART3 SCAP SCCPDH SCP2 SCRIB SDCBP SDHA SDHB SEC22B SEC23A SEC24C SEC31A SELENBP1 SEPTIN11 SEPTIN2 SEPTIN7
SEPTIN9 SERBP1 SERPINB1 SERPINB6 SERPINH1 SET SETD3 SF1 SF3B3 SFPQ SFXN1 SGPL1 SGTA SH3GL2 SLC1A5 SLC25A1 SLC25A11 SLC25A24 SLC25A3 SLC25A5 SLC2A1 SLC2A14 SLC2A3 SLC7A1 SLIRP
SLIT1 SLIT2 SLIT3 SLK SMAD1 SMAD4 SMARCA4 SMARCA5 SMCHD1 SMG1 SNAPIN SND1 SNRNP200 SNRNP70 SNRPD1 SNRPD2 SNRPD3 SNRPF SNX1 SNX2 SNX3 SNX5 SORBS1 SOS1 SOS2
SPTAN1 SPTBN1 SQOR SRGAP1 SRGAP2 SRGAP3 SRI SRM SRP14 SRP54 SRP68 SRP72 SRP9 SRPK1 SRSF1 SRSF6 SRSF9 SSRP1 ST13P4 STARD10 STARD13 STARD8 STAT1 STAT3 STAT5B
STIP1 STMN1 STOM STON2 STRN3 STX3 STX7 STXBP5 SUPT16H SYDE1 SYDE2 SYK SYNCRIP SYNGR2 TAF1 TAGAP TAGLN2 TALDO1 TARDBP TARS1 TBC1D15 TBC1D4 TCERG1 TCP1 TFAM
TFRC TIAL1 TIAM1 TIAM2 TIPE2 TKFC TLN1 TMEM109 TMEM33 TMOD2 TMOD3 TMPO TNPO1 TOMM34 TOMM70 TOP1 TOP2A TP53I3 TPD52 TPD52L2 TPM3 TPR TPT1 TRAP1 TRAPPC3
TRIM28 TRIO TRIP10 TSPAN8 TTC39B TTC9C TTLL12 TUBB TUBB4B TUBB6 TUFM TXN TXNDC5 TYMS U2AF2 UBA1 UBAP2L UBC UBE2M UBE2N UBE2NL UBE2O UBL5 UBQLN1 UBQLN2
UBR4 UBXN1 UCK2 UNC45A UNC5B UNC5C UNC5D UPF1 USO1 UTP18 VAC14 VAMP8 VAPA VARS1 VASP VAV1 VAV2 VAV3 VCAM1 VCL VCP VDAC1 VDAC2 VIM VPS35
VPS4B VPS51 VSNL1 VTA1 WAS WASF2 WASHC2C WASHC3 WASHC4 WASL WDR11 WDR36 WNK1 XIAP XPO1 XPO4 XPO5 XPO7 XPOT XRCC5 XRCC6 YARS1 YBX1 YES1 YTHDF2
YWHAB YWHAE YWHAZ ZC3H15 ZW10 ZWILCH ZYX

Set: RAC2
ras-related C3 botulinum toxin substrate 2 (rho family, small GTP binding protein Rac2). This gene encodes a member of the Ras superfamily of small guanosine triphosphate (GTP)-metabolizing proteins. The encoded protein localizes to the plasma membrane, where it regulates diverse processes, such as secretion, phagocytosis, and cell polarization. Activity of this protein is also involved in the generation of reactive oxygen species. Mutations in this gene are associated with neutrophil immunodeficiency syndrome. There is a pseudogene for this gene on chromosome 6. [provided by RefSeq, Jul 2013] (NCBI Entrez Gene Database, 5880)
Link: http://www.ncbi.nlm.nih.gov/gene/5880
